Curated Gene Ontology annotations of one organism
Evidence codes: ISS sequence or structural similarity

ATP hydrolysis activity (molecular function, GO:0016887)
- P27131 (Actin-1): enables, ISS
- P27132 (Actin-2): enables, ISS

isocitrate dehydrogenase (NADP+) activity (molecular function, GO:0004450)
- P83726 (Isocitrate dehydrogenase [NADP]): enables, ISS

Organism: Naegleria fowleri
